Mycolicibacterium goodii: curated Gene Ontology annotations
Source: UniProt-GOA
Evidence codes: EXP inferred from experiment

FMN reductase (NADH) activity (molecular function, GO:0052874)
- dszD (NADH:FMN oxidoreductase): enables, EXP PMID:19144512
